Organism: Homo sapiens
Source: Enrichr library Rare Diseases AutoRIF Gene Lists
Set type: genes associated with a disease
Resource: https://amp.pharm.mssm.edu/geneshot/

Genes (17):
AGA TRIO SCT ASL BCR REN MARS1 POR MAK MARCO MALL ITCH MIP IDE NODAL RAN CAST

Gene set: Mirizzi syndrome
